DNA-binding transcription factor activity
Rattus norvegicus, Gene Ontology annotations

A transcription regulator activity that modulates transcription of gene sets via selective and non-covalent binding to a specific double-stranded genomic DNA sequence (sometimes referred to as a motif) within a cis-regulatory region. Regulatory regions include promoters (proximal and distal) and enhancers. Genes are transcriptional units, and include bacterial operons.

Identifier: GO:0003700
Synonyms: DNA binding transcription factor activity; gene-specific transcription factor activity; sequence-specific DNA binding transcription factor activity
Parent terms: is a transcription regulator activity
Child terms with annotated genes: DNA-binding transcription factor activity, RNA polymerase II-specific (1045); DNA-binding transcription activator activity (503); DNA-binding transcription repressor activity (294); ligand-modulated transcription factor activity (58)
Aspect: molecular function
Further genes annotated only to more specific terms: 513
Evidence codes: IBA biological aspect of ancestor; IDA direct assay; IEA electronic annotation; IMP mutant phenotype; ISO sequence orthology; ISS sequence or structural similarity; NAS non-traceable author statement; TAS traceable author statement

Genes annotated directly (109):
- Alx1 (ALX homeobox 1): enables, IDA PMID:12390248; IMP PMID:12929931; ISO
- Arid1b (AT-rich interaction domain 1B): enables, TAS PMID:4633620
- Ascl2 (achaete-scute family bHLH transcription factor 2): enables, IDA PMID:12196582; IEA
- Atf3 (activating transcription factor 3): enables, TAS PMID:15990869; IEA; ISO
- Atf5 (activating transcription factor 5): enables, TAS PMID:12805299; IDA PMID:19531563; IEA; ISO
- Atoh8 (atonal bHLH transcription factor 8): enables, IEA; IBA; ISO
- Barhl2 (BarH-like homeobox 2): enables, IDA PMID:9698441
- Cbfb (core-binding factor subunit beta): enables, TAS PMID:9930766
- Cdx1 (caudal type homeo box 1): enables, TAS PMID:12493769; ISS; ISO
- Cdx2 (caudal type homeo box 2): enables, IDA PMID:12223343; IBA; IEA; ISO
- Creb1 (cAMP responsive element binding protein 1): enables, TAS PMID:12939230; IEA; ISO
- Ctcf (CCCTC-binding factor): enables, TAS PMID:10582586; IBA; ISO
- Dlx5 (distal-less homeobox 5): enables, TAS PMID:12815054
- E2f1 (E2F transcription factor 1): enables, TAS PMID:12063292; IEA; ISO
- E2f5 (E2F transcription factor 5): enables, TAS PMID:8589754; ISO
- Egr1 (early growth response 1): enables, IMP PMID:16849326; ISO
- Epas1 (endothelial PAS domain protein 1): enables, IDA PMID:11237857; IEA; ISO
- Fev (FEV transcription factor, ETS family member): enables, IDA PMID:9468386; IEA
- Fos (Fos proto-oncogene, AP-1 transcription factor subunit): enables, IMP PMID:10830307; TAS PMID:2105492; IEA; ISO
- Fosb (FosB proto-oncogene, AP-1 transcription factor subunit): enables, IMP PMID:10830307; IEA
- Fosl2 (FOS like 2, AP-1 transcription factor subunit): enables, IMP PMID:10830307; IEA
- Foxa1 (forkhead box A1): enables, IDA PMID:17220277; IEA; ISO
- Foxa2 (forkhead box A2): enables, IDA PMID:11562369; IMP PMID:17408383; IEA; ISO
- Foxa3 (forkhead box A3): enables, IDA PMID:12000309; TAS PMID:12000309; IEA; ISO
- Foxe3 (forkhead box E3): enables, NAS PMID:7683413; IEA; ISO; ISS PMID:25504734
- Foxh1 (forkhead box H1): contributes to, IEA; ISO | enables, IEA; ISO
- Foxi2 (forkhead box I2): enables, TAS PMID:7683413; IEA
- Foxm1 (forkhead box M1): enables, IEA; ISS; IBA; ISO
- Foxo1 (forkhead box O1): enables, IDA PMID:10960473; IEA; ISO
- Gata3 (GATA binding protein 3): enables, IMP PMID:9125153; IEA; ISO
- Gata4 (GATA binding protein 4): contributes to, IEA; ISO | enables, IEA; ISO
- Gcm1 (glial cells missing transcription factor 1): enables, TAS PMID:9770492; IEA; ISO
- Gtf2ird1 (GTF2I repeat domain containing 1): enables, NAS PMID:10575229; IEA; ISO
- Hif3a (hypoxia inducible factor 3 subunit alpha): enables, IDA PMID:11237857; IEA; ISO
- Hnf1a (HNF1 homeobox A): enables, IDA PMID:1763325; IEA; ISO
- Hnf1b (HNF1 homeobox B): enables, TAS PMID:1673926; ISO; ISS PMID:1677179
- Hoxa2 (homeobox A2): enables, TAS PMID:1361191; IEA
- Hoxd9 (homeo box D9): enables, IBA; IEA; ISO
- Ikzf1 (IKAROS family zinc finger 1): enables, IBA; ISO
- Ilf3 (interleukin enhancer binding factor 3): enables, TAS PMID:10749851
- Irf1 (interferon regulatory factor 1): enables, TAS PMID:2342469; IEA; ISO
- Jdp2 (Jun dimerization protein 2): enables, IDA PMID:9154808; IEA
- Jun (Jun proto-oncogene, AP-1 transcription factor subunit): enables, IMP PMID:10830307; IEA; ISO
- Junb (JunB proto-oncogene, AP-1 transcription factor subunit): enables, IMP PMID:10830307; IEA
- Jund (JunD proto-oncogene, AP-1 transcription factor subunit): enables, IMP PMID:10830307; IDA PMID:12105216; IEA
- Klf4 (KLF transcription factor 4): enables, IDA PMID:12034813; IEA; ISO
- Klf6 (KLF transcription factor 6): enables, IDA PMID:9689109
- LOC257642: enables, IDA PMID:11713263
- Max (MYC associated transcriptional regulator X): enables, IMP PMID:17341548; IBA
- Mlxipl (MLX interacting protein-like): enables, IDA PMID:11724780
- Myc (MYC proto-oncogene, bHLH transcription factor): enables, IDA PMID:15139290; IMP PMID:17341548; IEA
- Nfatc4 (nuclear factor of activated T-cells 4): enables, IMP PMID:12954875; IEA; ISO
- Nfil3 (nuclear factor, interleukin 3 regulated): enables, IDA PMID:11262393; IEA
- Nfkb1 (nuclear factor kappa B subunit 1): enables, TAS PMID:12193536; IEA; ISO
- Nkx2-1 (NK2 homeobox 1): enables, IDA PMID:8625983; IMP PMID:9425125; IEA; ISO
- Nkx2-5 (NK2 homeobox 5): contributes to, ISO | enables, IDA PMID:12775767; IDA PMID:12824294; ISO
- Nkx6-1 (NK6 homeobox 1): enables, IDA PMID:10567713
- Nr2f6 (nuclear receptor subfamily 2, group F, member 6): enables, IDA PMID:9343308; IEA; ISO
- Nr3c1 (nuclear receptor subfamily 3, group C, member 1): enables, IMP PMID:8618925; IEA; ISO
- Nr3c2 (nuclear receptor subfamily 3, group C, member 2): enables, IMP PMID:8618925; IEA
- Pax3 (paired box 3): enables, NAS PMID:9412504
- Pax6 (paired box 6): enables, TAS PMID:11880342; ISO
- Pdx1 (pancreatic and duodenal homeobox 1): enables, TAS PMID:11978636; IMP PMID:15151993; IEA; ISO
- Pitx1 (paired-like homeodomain 1): enables, IMP PMID:12223489; IEA; ISS
- Pitx3 (paired-like homeodomain 3): enables, IDA PMID:10800925; IEA
- Pou2f2 (POU class 2 homeobox 2): enables, IDA PMID:9196379; IEA; ISO
- Pou3f1 (POU class 3 homeobox 1): enables, TAS PMID:12451123; IDA PMID:9196379; IEA
- Pou3f2 (POU class 3 homeobox 2): enables, TAS PMID:8276233; IDA PMID:9196379; IEA; ISO
- Pou3f3 (POU class 3 homeobox 3): enables, IDA PMID:9405434; IEA
- Pou3f4 (POU class 3 homeobox 4): enables, IDA PMID:9372951; IEA
- Pou4f1 (POU class 4 homeobox 1): enables, TAS PMID:15492043; IEA; ISO
- Pou5f1 (POU class 5 homeobox 1): enables, IDA PMID:9196379; IEA; ISO
- Ppard (peroxisome proliferator-activated receptor delta): enables, TAS PMID:12573457; IEA; ISO
- Pparg (peroxisome proliferator-activated receptor gamma): enables, IDA PMID:19383491; IEA; ISO
- Ptf1a (pancreas associated transcription factor 1a): enables, TAS PMID:8861960
- Rest (RE1-silencing transcription factor): enables, IDA PMID:19342457; TAS PMID:9454838; ISO
- Rfx2 (regulatory factor X2): enables, IDA PMID:18247329; IEA; ISO
- Rorb (RAR-related orphan receptor B): enables, IDA PMID:12958591; IDA PMID:7961794; IDA PMID:9729429; IEA; 1 more
- Runx2 (RUNX family transcription factor 2): enables, TAS PMID:9651525; IEA; ISO
- Smad2 (SMAD family member 2): contributes to, ISO | enables, ISO
- Smad3 (SMAD family member 3): contributes to, IEA; ISO | enables, IDA PMID:12702545; IEA; ISO
- Smad4 (SMAD family member 4): contributes to, IEA; ISO | enables, IEA; ISO
- Sox10 (SRY-box transcription factor 10): enables, IDA PMID:10559384; IEA; ISO
- Sox11 (SRY-box transcription factor 11): enables, IDA PMID:16115881; ISS; IEA; ISO
- Sox9 (SRY-box transcription factor 9): enables, IMP PMID:11514554; ISS; IEA; ISO
- Sp4 (Sp4 transcription factor): enables, IDA PMID:12746457
- Spi1 (Spi-1 proto-oncogene): enables, IDA PMID:10867017; IEA; ISO
- Srebf1 (sterol regulatory element binding transcription factor 1): enables, IEA; ISO; ISS PMID:16407292
- Stat1 (signal transducer and activator of transcription 1): enables, TAS PMID:11024034; ISO
- Stat3 (signal transducer and activator of transcription 3): enables, TAS PMID:8530402; IEA; ISS; ISO
- Stat4 (signal transducer and activator of transcription 4): enables, TAS PMID:11024034; ISO
- Stat5a (signal transducer and activator of transcription 5A): enables, IDA PMID:11064147; TAS PMID:8584036; IEA; ISO
- Stat5b (signal transducer and activator of transcription 5B): enables, IDA PMID:11064147; IDA PMID:11562369; IEA
- Stat6 (signal transducer and activator of transcription 6): enables, IMP PMID:15584925; IEA; ISO
- Tcf4 (transcription factor 4): enables, NAS PMID:7913462; ISO
- Tp63 (tumor protein p63): enables, IDA PMID:11470269; IEA; ISO
- Usf1 (upstream transcription factor 1): enables, IDA PMID:12200434; IMP PMID:17408383; ISO
- Usf2 (upstream transcription factor 2, c-fos interacting): enables, IMP PMID:17408383; IEA
- Vdr (vitamin D receptor): contributes to, ISO | enables, TAS PMID:11964167; IEA
- Wt1 (WT1 transcription factor): enables, ISS (has input UniProtKB:P08046); ISO
- Xbp1 (X-box binding protein 1): enables, TAS PMID:15171721; IDA PMID:15486293; IEA; ISO
- Zbtb16 (zinc finger and BTB domain containing 16): enables, IDA PMID:14657020
- Zbtb24 (zinc finger and BTB domain containing 24): enables, NAS PMID:15526281
- Zbtb38 (zinc finger and BTB domain containing 38): enables, IDA PMID:15713629
- Zbtb7a (zinc finger and BTB domain containing 7A): enables, IDA PMID:10477728; IEA; ISO
- Zeb1 (zinc finger E-box binding homeobox 1): enables, TAS PMID:8769566; IEA
- Zfp148 (zinc finger protein 148): enables, IBA; ISO
- Zfp354a (zinc finger protein 354A): enables, IMP PMID:8382778; IEA
- Zfp639 (zinc finger protein 639): enables, ISS; IBA; IEA; ISO

Genes annotated directly: enables, IBA (50):
Cdx4 E4f1 ENSRNOG00000069512 Fezf1 Gfi1 Gpbp1l1 Gpbp1l2 Gtf2i Hoxa9 Hoxb9 Ikzf3 Ikzf4 Ikzf5 LOC100361636 LOC103693502 Mnx1 Pknox1 Pknox2 Thap1 Zbed3 Zbtb32 Zbtb48 Zfp1007l2 Zfp120l1 Zfp142
Zfp212 Zfp276 Zfp282 Zfp296 Zfp335 Zfp347 Zfp362 Zfp366 Zfp382 Zfp395 Zfp422 Zfp431l10 Zfp513 Zfp524 Zfp534l2 Zfp652 Zfp667 Zfp683 Zfp69 Zfp697 Zfp710 Zfp772 Zfp939 Znf740 Zup1

Genes annotated directly: enables, IEA (181):
Atf1, Atf7, Batf2, Batf3, Bmyc, Carf, Cebpa, Cebpb, Cebpd, Cebpe, Creb3l1, Creb3l2, Creb3l3, Creb3l4, Crebl2, Crebrf, Crebzf, Crem, Dbp, Ebf2, Ebf3, Ebf4, Egr3, Ehf, Elf4,
Elf5, Elk4, Eomes, Erf, Erfl, Erg, Esr1, Esr2, Esrrg, Ets2, Etv1, Etv2, Etv3, Etv3l, Etv4, Fli1, Fosl1, Foxb1, Foxb2, Foxd1, Foxd2, Foxd4, Foxf1, Foxg1, Foxi3,
Foxj1, Foxj2, Foxj3, Foxl3, Foxn1, Foxo6, Foxp4, Foxq1, Foxr1, Foxr2, Foxs1, Gabpa, Gli1, Glis2, Grhl3, Gsx1, Gsx2, Hlf, Hnf4g, Hoxa1, Hoxb1, Hoxb2, Hoxb3, Hoxb4, Hoxb7,
Hoxc5, Hoxc6, Hoxd1, Hoxd4, Hoxd8, Hsf2, Insm2, Irf5, Irf7, Irf8, Irf9, Mafb, Maff, Mafg, Mafk, Mga, Msgn1, Mycl, Mycn, Mycs, Nfat5, Nfatc1, Nfe2, Nfe2l1, Nfe2l3,
Nfia, Nfib, Nfilz, Nfix, Nfx1, Nfxl1, Nkx2-4, Npas2, Nr1h5, Nr1i2, Nr1i3, Nr2c1, Nr2e1, Nr4a1, Nr4a2, Nr4a3, Nr5a1, Nr6a1, Otx1, Otx2, Pbx1, Pbx2, Pbx3, Pbx4, Pgr,
Plagl2, Pou2f1, Pou2f3, Pou4f2, Pou5f2, Pou6f1, Pou6f2, Prdm1, Prdm16, Rbpj, Rbpjl, Rfx1, Rfx4, Rfx5, Rfx6, Rfx7, Rfx8, Runx3, Rxrb, Rxrg, Satb2, Sim1, Sim2, Sohlh2, Spdef,
Spic, Spz1, Tbx10, Tbx15, Tbx18, Tbx21, Tbx22, Tbx4, Tbx6, Tbxt, Tcfl5, Tef, Tfap2d, Tfap2e, Tfcp2, Tfcp2l1, Thrb, Tlx1, Tlx2, Tlx3, Trps1, Ubp1, Zfp133, Zfp202, Zfp24,
Zfp341, Zfp445, Zfp74, Zfp773-ps1, Zkscan2, Zscan12

Genes annotated directly: enables, ISO (71):
Sox21, Pax5, Mecom, Mef2a, Ecsit, Zfp322a, Hey1, Glis3, Prdm10, Hic1, Ikzf2, Mef2b, Sox5, Mef2d, Klf9, Tcf7l1, Zfp105, Gpbp1, Zfp746, Klf1, Tfdp1, E2f3, Lef1, Sox4, Ahdc1,
Spen, Klf17, Zic5, Klf16, Neurod1, Mef2c, Myod1, Smad1, Hinfp, Zhx1, Onecut1, Nkx2-2, Zfp281, Zic1, Zfp219, Mrtfb, Mitf, Csrnp3, Sox2, Six2, Pax2, Tcf7, Srebf2, Six4, Zkscan3,
Zic3, Nkx3-1, Yy1, Nfyb, Hoxa7, Purb, Zfp410, Tfdp2, Gsc2, Mrtfa, Nanog, Bsx, Zic2, Twist1, Snai3, Ahr, Aff3, Klf12, Pura, Twist2, Tal1

Genes annotated directly: enables, IEA; ISO (165):
Foxp1, Insm1, Nr2e3, Gata5, Gli3, Creb5, Hoxa3, Sox18, Tp53, Zfp367, Sox17, Foxk2, Zbtb7b, Hoxa13, Elf2, Gli2, Klf5, Mtf1, Tfap2b, Hhex, Irf2, Foxo3, Mafa, Mnt, Heyl,
Elf1, Zfp628, Nfya, Foxo4, Rel, Tfap2a, Foxp3, Six1, Elk1, Rora, Elf3, Tead2, Gata1, Hnf4a, Rreb1, Grhl1, Nr2c2, Tbr1, Lmx1b, Pou4f3, Alx4, Irf4, Foxi1, Foxf2, Hes6,
Irf6, Rxra, Csrnp1, Nkx2-6, Bcl6, Thra, Onecut3, Nfatc2, Onecut2, Tbx2, Foxl2, Etv5, Nr2f1, Klf11, Dach1, Pitx2, Spib, Srf, Nfkb2, Atf2, Bach1, Tbx20, Mesp2, Gata6, Myt1l,
Stat2, Nr1h2, Nr1d2, Vax1, Bach2, Nr2f2, Irf3, Tead1, Sox7, Tfeb, Nr1d1, Klf15, Myb, E2f2, Foxk1, Cramp1, Hoxc13, Mesp1, Sp1, Tbx19, Crx, Nr1h3, Helt, Sox30, Nrl,
Rarb, Foxc1, Ppara, Olig2, Foxe1, Zbtb17, Tcf12, Nfyc, Csrnp2, Sohlh1, Pax4, Nr1h4, Nkx6-2, Rara, Tfap2c, Rfx3, Satb1, Tead3, Atf6b, Creb3, Tp73, Dmbx1, Elk3, Runx1, Bmal2,
Tead4, Tfe3, Hey2, Pou1f1, Maf, Barx2, Relb, Neurog3, Nobox, Rarg, Atf6, Hoxa5, Ddit3, Foxp2, Tbx3, E2f6, Etv6, Tcf7l2, Klf7, Nfatc3, Rorc, Hoxd13, Pax7, Bmal1, Ebf1,
Grhl2, Gmeb1, Hoxd10, Meox2, Gata2, E2f4, Meox1, Zbtb14, Nfic, Lbx1, Sox8, Nkx2-8, Rela, Zscan10, Arnt2

Genes annotated directly: enables, IEA; ISS; ISO (15):
Ar Arnt Ascl1 Atf4 Batf Clock Esrra Esrrb Ets1 Foxc2 Foxd3 Hif1a Nfe2l2 Nr5a2 Tbx5

Genes annotated directly: enables, IEA; IBA (10):
- Foxn2 (forkhead box N2)
- Foxn3 (forkhead box N3)
- Foxn4 (forkhead box N4)
- Hsf1 (heat shock transcription factor 1)
- Hsf3 (heat shock transcription factor 3)
- Hsf4 (heat shock transcription factor 4)
- Hsf5 (heat shock transcription factor 5)
- Hsfy2 (heat shock transcription factor, Y linked 2)
- Myrf (myelin regulatory factor)
- Myrfl (myelin regulatory factor-like)

Genes annotated directly: enables, ISS; ISO (9):
E2f8 Egr2 Myog Neurod2 Pax8 Sox6 Tcf3 Zfp438 Zhx3

Genes annotated directly: enables, ISS; IEA; ISO (5):
- E2f7 (E2F transcription factor 7)
- Klf2 (KLF transcription factor 2)
- Lhx1 (LIM homeobox 1)
- Zfp174 (zinc finger protein 174)
- Zgpat (zinc finger CCCH-type and G-patch domain containing)

Shown not to apply (5):
- Sox4 : enables, ISO
- Cebpg (CCAAT/enhancer binding protein gamma)
- Stat4 : enables, ISO
- Tbx1 (T-box transcription factor 1)
- Stat1 : enables, ISO
